# Gitelman syndrome

Organism: Homo sapiens
Source: Orphanet rare diseases and associated genes

A rare syndrome characterized by hypokalemic metabolic alkalosis in combination with significant hypomagnesemia and low urinary calcium excretion.

Associated genes (2):
- CLCNKB (chloride voltage-gated channel Kb): disease-causing germline mutation(s) (loss of function), PMID:20931281 PMID:19265611 PMID:18667063
- SLC12A3 (solute carrier family 12 member 3): disease-causing germline mutation(s) (loss of function), PMID:22169961 PMID:22990302

Identifier: ORPHA:358
Parent terms: is a Genetic renal tubular disease; is a Rare renal tubular disease
